# Megaloblastic Anemia 1

Organism: Homo sapiens
Source: DisGeNET, all sources
Class: Disease or Syndrome

Score 0.3 or more (2):
- CUBN (cubilin)
- AMN (amnion associated transmembrane protein)

Score below 0.1, mostly text-mined (7):
- CBLIF (cobalamin binding intrinsic factor)
- HP (haptoglobin)
- MIF (macrophage migration inhibitory factor)
- MT3 (metallothionein 3)
- MTR (5-methyltetrahydrofolate-homocysteine methyltransferase)
- NDUFB3 (NADH:ubiquinone oxidoreductase subunit B3)
- TNFAIP1 (TNF alpha induced protein 1)

UMLS: C4551825
